Organism: Homo sapiens
Source: Gene Ontology annotations
Aspect: biological process
Evidence codes: IBA biological aspect of ancestor; IMP mutant phenotype

Genes annotated directly (1):
- TINF2 (TERF1 interacting nuclear factor 2): involved in, IMP PMID:18669893; IBA

Further genes annotated to more specific terms (52):
ACD, ATM, ATR, CCT2, CCT3, CCT4, CCT5, CCT6A, CCT7, CCT8, CTC1, CTNNB1, DCP2, DHX36, DKC1, ERCC4, EXOSC10, FBXO4, GNL3L, HNRNPA1, HNRNPA2B1, HNRNPC, HNRNPD, HNRNPU, HSP90AA1,
MCRS1, NAF1, NAT10, PARN, PARP1, PARP3, PIF1, PINX1, PML, POT1, PTGES3, RTEL1, SLX1A, SLX4, SMG5, SMG6, STN1, TCP1, TEN1, TENT4B, TERF1, TERF2, TNKS, TNKS2, TP53,
WRAP53, XRN1

GO term: regulation of telomere maintenance via telomere lengthening
Any process that modulates the frequency, rate or extent of telomere maintenance via telomere lengthening.
Identifier: GO:1904356
Parent terms: is a regulation of telomere maintenance
Regulates: regulates telomere maintenance via telomere lengthening
Child terms with annotated genes: regulation of telomere maintenance via telomerase (45); negative regulation of telomere maintenance via telomere lengthening (29); positive regulation of telomere maintenance via telomere lengthening (26)
